guanosine catabolic process
Macaca mulatta, Gene Ontology annotations

The chemical reactions and pathways resulting in the breakdown of guanine, guanine riboside, a nucleoside with a wide species distribution.

Identifier: GO:0046115
Synonyms: guanosine breakdown; guanosine catabolism; guanosine degradation
Parent terms: is a guanosine metabolic process; is a guanosine-containing compound catabolic process
Aspect: biological process
Evidence codes: IBA biological aspect of ancestor

Genes annotated directly (2):
- F7H566: involved in, IBA
- PNP (purine nucleoside phosphorylase): involved in, IBA
